Relations of Homo sapiens GZF1 in curated interaction databases, through Pathway Commons

GZF1 interacts with ABT1 (BioGRID) [PMID 33961781]; ADARB1 (BioGRID) [PMID 33961781]; ANOS1 (BioGRID) [PMID 33961781]; CBX6 (BioGRID) [PMID 33961781]; CCDC140 (BioGRID) [PMID 33961781]; CRBN (BioGRID) [PMID 30385546]; DDX39A (BioGRID) [PMID 32393512]; DGCR8 (BioGRID) [PMID 33961781]; E4F1 (IntAct/BioGRID) [PMID 28514442, 33961781]; ESR1 (IntAct/BioGRID) [PMID 31527615]; ESR2 (BioGRID) [PMID 29509190]; GLI4 (BioGRID) [PMID 33961781]; GPATCH4 (IntAct/BioGRID) [PMID 28514442, 33961781]; H1-6 (BioGRID) [PMID 33961781]; H2AB2 (BioGRID) [PMID 33961781]; H2AB3 (BioGRID) [PMID 33961781]; H2AC20 (BioGRID) [PMID 33961781]; HDLBP (BioGRID) [PMID 36244648]; KRR1 (BioGRID) [PMID 33961781]; NCL (BioGRID) [PMID 17674968]; NEIL1 (BioGRID) [PMID 33961781]; NFATC1 (BioGRID) [PMID 17674968]; NPM1 (BioGRID) [PMID 17674968]; OASL (BioGRID) [PMID 33961781]; PPAN (IntAct/BioGRID) [PMID 28514442, 33961781].
GZF1 interacts with PRDM5 (BioGRID) [PMID 33961781]; PRKRA (BioGRID) [PMID 33961781]; PURG (BioGRID) [PMID 33961781]; RAF1 (BioGRID) [PMID 36244648]; RARA (BioGRID) [PMID 17674968]; RNF113A (BioGRID) [PMID 35819319]; RNF4 (BioGRID) [PMID 29180619]; RPL10A (BioGRID) [PMID 26186194]; RPL11 (BioGRID) [PMID 33961781]; RPL13 (BioGRID) [PMID 33961781]; RPL13A (BioGRID) [PMID 33961781]; RPL14 (IntAct/BioGRID) [PMID 26186194, 28514442, 33961781]; RPL17 (BioGRID) [PMID 33961781]; RPL18A (BioGRID) [PMID 33961781]; RPL19 (BioGRID) [PMID 33961781]; RPL23A (BioGRID) [PMID 33961781]; RPL23AP32 (BioGRID) [PMID 33961781]; RPL26 (BioGRID) [PMID 33961781]; RPL27A (BioGRID) [PMID 33961781]; RPL28 (BioGRID) [PMID 33961781]; RPL3 (BioGRID) [PMID 33961781]; RPL30 (IntAct/BioGRID) [PMID 28514442, 33961781]; RPL36 (BioGRID) [PMID 33961781]; RPL4 (BioGRID) [PMID 33961781]; RPL6 (BioGRID) [PMID 26186194].
GZF1 interacts with RPL7 (IntAct/BioGRID) [PMID 28514442, 33961781]; RPL7A (BioGRID) [PMID 33961781]; RPL8 (BioGRID) [PMID 33961781]; RPLP0 (BioGRID) [PMID 33961781]; RPS19 (BioGRID) [PMID 33961781]; RPS3 (BioGRID) [PMID 33961781]; RPS6 (IntAct/BioGRID) [PMID 29568061]; RPSA (BioGRID) [PMID 26186194, 33961781]; RPSA2 (BioGRID) [PMID 33961781]; RRP8 (BioGRID) [PMID 33961781]; RSL1D1 (BioGRID) [PMID 33961781]; SRPK3 (BioGRID) [PMID 33961781]; SRSF4 (BioGRID) [PMID 33961781]; SRSF6 (BioGRID) [PMID 33961781]; SURF6 (BioGRID) [PMID 33961781]; YBX1 (BioGRID) [PMID 17674968]; YBX2 (BioGRID) [PMID 33961781]; ZBTB47 (BioGRID) [PMID 33961781]; ZBTB48 (IntAct/BioGRID) [PMID 28514442, 33961781]; ZC3HAV1 (BioGRID) [PMID 33961781]; ZNF169 (BioGRID) [PMID 33961781]; ZNF346 (BioGRID) [PMID 33961781]; ZNF467 (BioGRID) [PMID 33961781]; ZNF71 (BioGRID) [PMID 33961781].